Signature: Leukemia_Karawajew05_20genes
Species: Homo sapiens
Database: GeneSigDB
Description: Table 1. Stress- and oligomycin-induced changes of gene expression in MOLT-3 cells MOLT-3 cells were treated with etoposide (1 µM) or doxorubicin (1 µM) in the presence or absence of oligomycin (10 µg/mL) for 3 hours and mRNA expression levels (quantified in fluorescence intensity units) were assessed using Affymetrix HG Focus Arrays. Control cells were investigated by 2 independent preparations  and mean gene expression values are given.
Tissue: Leukemia
Study organism: Human
Platform: affy_HG-Focus
Source paper: PMID 15705792, Table11

Genes (19):
- GADD45A (growth arrest and DNA damage inducible alpha)
- TP53 (tumor protein p53)
- BIK (BCL2 interacting killer)
- EGR1 (early growth response 1)
- NFKBIA (NFKB inhibitor alpha)
- CD69 (CD69 molecule)
- DDB2 (damage specific DNA binding protein 2)
- FDXR (ferredoxin reductase)
- SESN1 (sestrin 1)
- ATF3 (activating transcription factor 3)
- CDKN1A (cyclin dependent kinase inhibitor 1A)
- BAX (BCL2 associated X, apoptosis regulator)
- SGK1 (serum/glucocorticoid regulated kinase 1)
- CEBPB (CCAAT enhancer binding protein beta)
- IER3 (immediate early response 3)
- NDUFC1 (NADH:ubiquinone oxidoreductase subunit C1)
- TRIB3 (tribbles pseudokinase 3)
- TRAF4 (TNF receptor associated factor 4)
- VLDLR (very low density lipoprotein receptor)
